Organism: Homo sapiens
Source: Harmonizome dataset CCLE Cell Line Gene CNV Profiles
Set type: cell line
Association: gene-cell line associations by copy number variation of gene across cell lines
Measurement: copy number variation by microarray

High copy number (640):
ATP11A, ZNF770, AQR, ACTC1, PPP5C, GRIK2, NEU4, TEFM, MIR4733, DPRXP4, RNF135, ADAP2, D2HGDH, GAS6-DT, GAS6, FGGY, MIR4725, MIR365B, MIR193A, SUZ12, SWINGN, CHAMP1, EPGN, LINC00552, GRK1,
TMEM255B, GAS6-AS1, ATP4B, MXD4, MIR4800, HAUS3, ZFYVE28, GAL3ST2, CTBP1-DT, LOC100130872, CTBP1, TMED11P, SH3GL1P2, UTP6, OMG, EVI2B, ATAD5, MIR4724, RAB11FIP4, RNF212, CRLF3, TMEM175, GAK, ZNF876P, ZNF141,
ZNF721, PIGG, IDUA, DGKQ, PTGER4, MROH2B, TTC33, SNORD72, LOC100506548, RPL37, CARD6, PRKAA1, RIMOC1, FBXO4, CDC16, UPF3A, EREG, SH3GL1P1, TFDP1, DAB2, C9, GRTP1, LAMP1, CUL4A, ARGFXP2,
DCUN1D2, SLIT2, UVSSA, SPON2, SUZ12P1, PSMD11, TBC1D29P, MIR4422, LRRC37BP1, SLC9D1, RHOT1, COPRS, CDK5R1, EVI2A, FYB1, HMGCS1, CCL28, SELENOP, CXCL2, LOC648987, LOC153684, NIM1K, LOC100132356, ANXA2R, ZBTB35,
ADPRHL1, ATP5ME, AREG, ZNF732, RICTOR, LINC01020, CXCL3, PPBPP2, FGFRL1, SLC26A1, PLCXD3, C7, ICE1, CORO6, OXCT1, PCGF3, SRD5A1, RGS2, MIR4278, TENT4A, RGS13, RGS1, LINC01018, UBE2QL1, LINC02145,
MED10, MIR1278, GLRX2, CRIPAK, SLC49A3, MYL5, LRRC37B, CFAP90, FASTKD3, MAEA, LOC100507634, USP24, EGFLAM-AS4, MIR4735, EGFLAM, MIR632, ZNF207, TMEM98, MCF2L-AS1, MRPS30, CCDC152, TMEM267, GHR, PAIP1, C5orf34,
LOC340107, PROZ, PRDM9, F10, F7, PDE6B, PF4V1, CXCL1, CXCL5, PF4, PPBP, BSND, MIR4426, TMEM61, PCSK9, PARS2, OSMR, GIT1, ABHD15, TP53I13, ANKRD13B, ADCY2, ASPNAT, SLC45A2, RXFP3,
NSUN2, TARS1, LOC340113, MIR3650, ADAMTS12, IRX2-DT, RO60, UCHL5, IRX2, GDNF, IRX1, ADAMTS16, NNT, PCID2, LETM1, POLN, CXCL8, LOC728040, PMCHL1, AFM, MTRR, MIR4458, MIR4458HG, LOC729506, LOC442132,
AA06, CDH18, NUP155, CPLANE1, NIPBL, SLBP, TMEM129, FAM53A, C17orf75, RHBDL3, LOC401177, AMACR, C1QTNF3, CCL2, CCL7, RASA3, CCL11, NF1, ZNF595, CXCL6, IL7R, SPEF2, FGF10, TTC22, MIR3184,
MIR423, NSRP1, ALB, AFP, NICOL1, NELFA, MIR943, SCARNA22, SUB1, NPR3, GOSR1, CPD, TAS2R1, MIR4636, BRINP3, SNHG18, SNORD123, LOC100129917, LINC01019, SPACA3, LIFR, RGS21, ATPSCKMT, APLF, CCL8,
CCL13, RASSF6, KCNT2, CAPSL, PURPL, UGT3A2, UGT3A1, C6, BASP1-AS1, BASP1, RGS18, LSP1P3, EFCAB5, FGF1, ABCA11P, PLPP3, PRKAA2, TEX13A, MTHFD2L, CDH9, SPACA7, SOX1, TMIGD1, WDR70, DROSHA,
MIR4279, CDH12, MIR4637, C5orf22, OTULINL, MTMR12, ZFR, CDH6, TTC23L, RAD1, DNAJC21, BRIX1, AGXT2, C8B, MIR5095, SSH2, CCL1, MARCHF6, CCT5, ANKRD33B, ROPN1L, TUBGCP3, C1QTNF3-AMACR, APBA1, DHCR24,
OTULIN, ANKH, LOC100130744, DNAH5, B3GALT2, ZNF622, RETREG1, FYB2, SLC6A4, BLMH, ATP11AUN, LOC286437, ZCCHC18, MYO10, NSD2, DAP, TEX29, RIPPLY1, CLDN2, PRLR, CMBL, NXT2, SNORD96B, MIR3978, GUCY2F,
RAI14, SEMA5A, LOC285692, C8A, ABHD13, PWWP3B, RAP2A, FGFR3, MIR4523, TACC3, CPLX1, CRYBA1, TRPC5, TRPC5OS, GUSBP1, FAM199X, ESX1, ZNF718, ARHGEF7, MARCHF11, PSMD10, DCX, KCNE5, CAPN6, TMEM164,
LIG4, PCCA-AS1, TMTC4, CRIPTO3, RADX, ING1, TAF7L, DRP2, CENPI, TIMM8A, MBNL2, RAB9B, CSTF2, PRECSIT, ANKRD10, CDH10, NUFIP2, HCN1, RNF113B, ALG13, LOC440704, MIR3170, TAOK1, ACSL4, TSC22D3,
VSIG1, COL4A6, ATG4A, CHRDL1, AMOT, MIR4329, GGACT, RTL9, TBC1D8B, SERPINA7, NRK, RNF128, ARMCX5-GPRASP2, GPRASP1, TMSB15A, GPRASP2, GPRASP3, ARMCX5, NXF4, ZIC2, ZIC5, HNRNPH2, GLA, MYO16-AS1, PCCA,
RNU6-53P, PLP1, TNMD, SYTL4, SRPX2, NOX1, FBXL7, IPO5, LINC00359, SLC25A53, MIR2681, MIR4705, NAXD, CARS2, MIR558, MYO18A, TNFSF13B, MID2, LOC646719, SERTM2, SLC1A3, IRS4, GPR183, AMMECR1, GPR18,
SLC15A1, NALCN-AS1, STK24, ARGLU1-DT, LINC00443, ARGLU1, EFNB2, ITGBL1, RAB20, ZMAT1, TCEAL2, NXF5, BEX5, LINC00630, TCEAL6, RAB40AL, ARMCX6, ARMCX4, ARMCX1, RPL36A, RPL36A-HNRNPH2, BTK, OXGR1, BEX1, GLRA4,
TMEM31, MIR548AN, TSPAN6, MYO16, IRS2, ERBB4, METTL21C, TPP2, COL4A1, BIVM-ERCC5, METTL21EP, ERCC5, CDC40, FGF14-AS2, FGF14-IT1, WASF1, PIPOX, COL4A2-AS1, TEX13B, LHFPL1, MIR4306, FKSG29, COL4A2, UBAC2-AS1, MIR623,
MIR580, SKP2, UBAC2, NADK2, LINC00460, PDZD2, DAOA, DAOA-AS1, LINC00343, LMBRD2, ASIC2, ARMCX3, ARMCX2, NXF3, PCDH19, DOCK9, TCEAL4, MORF4L2-AS1, MORF4L2, TCEAL3, TCEAL1, RAB34, SNORD42B, TLCD1, RPL23A,
SNORD4B, SNORD4A, SNORD42A, BIVM, TEX30, POGLUT2, LRTM3, SLC10A2, DZIP1, CLDN10-AS1, CIMAP2, CLDN10, MIR548AS, HS6ST3, MIR451B, MIR4732, MIR451A, MIR144, SEZ6, PRPS1, PAK3, LINC02089, RANBP3L, GPR180, CLYBL,
IRX4, TRAF4, FARP1, NEK8, PROCA1, UGGT2, XRCC6P5, GOLPH3, TRIO, MCF2L, MYO1D, NDUFS6, MIR4277, MRPL36, SUPT6H, SDF2, PHF12, ERAL1, DHRS13, FLOT2, DCT, TGDS, SLC13A2, SOX21, DNAJC3,
COL4A5, BEX4, FAM222B, GPC6-AS2, TCEAL7, BEX3, BEX2, TCEAL9, RTL4, IL1RAPL2, PCDH17, SPAG5-AS1, RSKR, SPAG5, ALDOC, BLTP2, NALCN, KCNIP4, ABCC4, XKRX, BIRC6, TCEAL8, TCEAL5, SLC35G3, FOXN1,
PIGS, UNC119, NLE1, RAD51D, FNDC8, TM9SF2, RBM41, RFFL, RAD51L3-RFFL, RAB40A, LOC728613, ZNF830, LIG3, CCT6B, SLFN12, SLFN5, SLFN13, FGF14, UNC45B, DNAAF6, NUP62CL, TRMT2B, ALG10B, ARL13A, SDHAP3,
SLFN12L, SLFN11, SNORD7, SLFN14, PEX12, LPCAT1, RNPC3, QRFPR, CLPTM1L, MIR4457, TMEM35A, TMEM132E, TMEM132E-DT, SLC6A3, LRRC14B, CCDC127, PLEKHG4B, SDHA, PDCD6, TRIP13, LAIR2, PTGS2, PLA2G4A, AHRR, SLC9A3-OT1,
MIR4456, EXOC3-AS1, EXOC3, SLC9A3, MMP28, PGBDF, GAS2L2, RASL10B, AP2B1, TDRD3, MIR3169, LOC100506688, NKD2, MIR4635, BRD9

Low copy number (366):
CHST9, XKR6, NTRK3, ADRA1A, C22orf42, TIE1, DPYSL2, TMC4, NECAB2, HNRNPA1P10, MBOAT7, ADAM9, HMBOX1, MAGEA6, ABAT, EFEMP2, RTL5, SCN11A, TBX22, STMN4, VWC2, IKBKB, DPYSL5, MRPL41, VRK3,
PRIMA1, PNPLA7, RB1, DOCK5, GLIPR2, FNDC3A, DLGAP2, CYSLTR2, MIR1297, LINC00558, COX4I1, OVOL1, PARL, TRPC2, LDC1P, MIR5007, KBTBD11, LOC286083, LINC00462, CLN8, MIR596, RNU6-64P, RNU6-71P, TDRP, FBXO25,
GPM6B, GCLC, ZNF596, KALRN, RSBN1, C9orf152, RPL23AP53, DZIP1L, KCNQ1, STARD13, FAM226B, FAM226A, NAP1L2, NAP1L6P, PABPC1L2A, PABPC1L2B, PHKA1, SLCO3A1, ARHGEF10, NHSL2, FHOD3, PRKX, ALOX5AP, SPATA13, ANXA6,
NKX2-2, XRN2, NKX2-4, SMDT1, PHETA2, NAGA, MIR5707, FRY, LOC642846, MIR595, ERICH1, NR1H4, TSIX, CHIC1, MAP2K4P1, CDX4, XIST, RCBTB2, SEC24D, LOC100132741, LINC00891, PAX1, INGX, TAF1, OGT,
THBD, SSTR4, SEC23B, SMIM26, RBBP9, POLR3F, MIR3192, NDUFA6, INSIG1, CNPY1, OTOR, SNRPB2, SHH, PAXIP1-DT, LINC01432, HTR5A-AS1, FTX, MIR374C, MIR421, MIR545, ZCCHC13, MIR374B, MIR374A, UPRT, RLIM,
PBDC1, LINC00261, TAF9B, COX7B, CYSLTR1, PGK1, PGAM4, MAGT1, KIZ, CXCR3, GCNA, NONO, GJB1, ZMYM3, ITGB1BP2, METTL24, LINC00689, CSMD1, SPIN4, LPAR6, LINC01278, LOC284788, EN2, FRMD8P1, LAS1L,
PET117, ZNF133, KAT14, DZANK1, LINC00851, NDUFA6-DT, SNORD115-4, NPAS3, NPHP1, NAA20, LOC285889, GALNT18, SMARCAD1, ESYT2, RNF32, RNF32-DT, LINC00244, PAXIP1, PAXIP1-AS2, LOC100270804, LINC00652, HTR5A, SCP2D1, FGF16, JPX,
SLC16A2, TTC3P1, MAGEE2, MIR384, MAGEE1, INSM1, NRXN3, TENT5D, RPS4X, CITED1, MNX1-AS1, MNX1, RPS26P11, MIR153-2, GAS7, IL2RG, SNX12, FOXO4, CXorf65, ARR3, KIF4A, DLG3, PDZD11, GDPD2, RAB41,
SLC7A3, DYNC2I1, DCBLD2, NT5C1A, RPS17, GOLGA6L9, ASB12, AMER1, MIR1468, MTMR8, LMBR1, MGME1, ZC4H2, OVOL2, ZC3H12B, SNORD115-6, SNORD17, SNX5, CRNKL1, NAP1L3, SCP2D1-AS1, NEXMIF, AWAT1, SH3BGRL, MIR548M,
ERCC6L, PIN4, CHODL, FOXA2, UBE3C, ATP7A, MED12, NLGN3, TEX11, P2RY4, RIN2, NOM1, UBE2DNL, CFAP418-AS1, SNORD115-7, DNAJB6, DSTN, BFSP1, LOC100130264, YIPF6, FAM133A, CEP85L, RALGAPA2, ZDHHC15, POU3F4,
BRWD3, HDAC8, FLJ44635, RTL3, TGIF2LX, CPXCR1, EXOC2, HPCAL4, EMBP1, SATL1, POF1B, ZNF711, BANF2, PCSK2, RRBP1, ARHGEF9, NALF2, EFNB1, IGBP1, PCCB, NCAM1, ABCB7, HMGN5, GSG1L, NBEAL1,
MIR4328, P2RY10, LPAR4, HLA-J, MIR223, NCAPG2, STARD8, LOC643486, PJA1, GRXCR1, MIR676, HMGCS2, ATP10A, KIR3DL1, KIF16B, ATRX, CYLC1, DTD1, SNORD115-8, AR, EDA2R, AWAT2, CFAP61, HDX, CTDP1,
GPR174, ITM2A, SRPK2, LOC100506585, RBM33, KLHL4, APOOL, CACNA1D, OTUD6A, ZNF608, ADAMTS17, MYOM2, SMOC2, EIPR1, SLC24A3, HEPH, HPGDS, CMIP, PABPC5, CHM, VSIG4, DEFA6, IL1RN, POLR1HASP, PRKG1,
ITPRIP, VIPR2, ZNF132, NCALD, ESPNP, HDAC4, SUCLG2, MSN, LINC00965, NKAIN2, SNORD115-5, SNORD115-9, SNORD115-12, LOC100130964, LOC440040, MOB2, SNORD115-10, OPHN1, USP17L4, USP17L1, SNORD109A, SNORD109B, DGAT2L6, RPS6KA6, RPA4,
SLC22A23, PLPP5, STAR, LSM1, BAG4, CYP2E1, EIF4EBP1, ASH2L, LETM2, IDO1, HTRA4, TM2D2, ZXDB, DDHD2, ADAM18, ADRB3

Gene list: NCIH2009
